Organism: Bos taurus
Source: Gene Ontology annotations
Aspect: cellular component
Evidence codes: IEA electronic annotation

Genes annotated directly (2):
- GAR1 (GAR1 ribonucleoprotein): part of, IEA
- NHP2 (NHP2 ribonucleoprotein): part of, IEA

GO term: box H/ACA telomerase RNP complex
A box H/ACA ribonucleoprotein complex that contains the RNA component of vertebrate telomerase, the enzyme essential for the replication of chromosome termini in most eukaryotes. This ribonucleoprotein complex is a structural box H/ACA RNP, which does not have the catalytic pseudouridylation function shared by the majority of H/ACA RNPs present in the cell.
Identifier: GO:0090661
Parent terms: is a box H/ACA RNP complex; is a nuclear protein-containing complex; part of telomerase holoenzyme complex
